Wnt signaling, canonical pathway
Mus musculus, Rat Genome Database Pathway Ontology annotations

The Wnt signaling pathway is involved in many developmental processes. In the conventional or canonical Wnt pathway, beta-catenin is a central component required for the transcriptional control of Wnt signaling target genes.

Identifier: PW:0000201
Parent terms: is a Wnt signaling pathway
Child terms with annotated genes: altered Wnt signaling, canonical pathway (8)
Evidence codes: IDA direct assay; IMP mutant phenotype; ISO sequence orthology; TAS traceable author statement

Genes annotated directly (63):
- Rspo2 (R-spondin 2): ISO PMID:23151663
- Csnk1a1 (casein kinase 1, alpha 1): ISO PMID:18432252
- Wnt4 (WNT family member 4): ISO PMID:18765832
- Ndp (Norrie disease (pseudoglioma) (human)): ISO PMID:23085770
- Lef1 (lymphoid enhancer binding factor 1): TAS PMID:10528152; ISO PMID:18432252
- Crebbp (CREB binding protein): ISO PMID:16793760
- Csnk1g1 (casein kinase 1, gamma 1): ISO from PID; ISO PMID:18432252
- Lgr4 (leucine-rich repeat-containing G protein-coupled receptor 4): ISO PMID:23085770
- Apc (APC, WNT signaling pathway regulator): ISO from PID; ISO PMID:18432252
- Sfrp5 (secreted frizzled-related sequence protein 5): ISO PMID:23085770
- Lrp5 (low density lipoprotein receptor-related protein 5): IDA PMID:15923619; ISO PMID:18432252
- Porcn (porcupine O-acyltransferase): ISO PMID:23439944
- Frzb (frizzled-related protein): ISO PMID:23085770
- Gsk3b (glycogen synthase kinase 3 beta): ISO from PID; ISO PMID:16478782; ISO PMID:18432252; 1 more
- Dkk2 (dickkopf WNT signaling pathway inhibitor 2): TAS PMID:17143291
- Tcf7l2 (transcription factor 7 like 2, T cell specific, HMG box): TAS PMID:10528152
- Wnt16 (WNT family member 16): ISO PMID:18765832
- Wnt10a (WNT family member 10A): ISO PMID:15789446; ISO PMID:18765832
- Sfrp2 (secreted frizzled-related protein 2): ISO PMID:23085770
- Wnt5b (WNT family member 5B): ISO PMID:18765832
- Wnt7b (WNT family member 7B): IDA PMID:15923619; ISO PMID:16164600; ISO PMID:18765832
- Rspo3 (R-spondin 3): ISO PMID:23151663
- Tcf7l1 (transcription factor 7 like 1 (T cell specific, HMG box)): TAS PMID:10528152
- Wnt11 (WNT family member 11): ISO PMID:18765832
- Dvl1 (dishevelled segment polarity protein 1): ISO from PID; ISO PMID:16478782
- Wnt8b (WNT family member 8B): ISO PMID:18765832
- Wnt10b (WNT family member 10B): ISO PMID:16477437; ISO PMID:18765832
- Sfrp1 (secreted frizzled-related protein 1): ISO PMID:23085770
- Sostdc1 (sclerostin domain containing 1): ISO PMID:23085770
- Wnt2b (wingless-type MMTV integration siteWNT): ISO PMID:18765832
- Znrf3 (zinc and ring finger 3): ISO PMID:23151663
- Lgr5 (leucine rich repeat containing G protein coupled receptor 5): ISO PMID:23085770
- Rspo4 (R-spondin 4): ISO PMID:23151663
- Wnt6 (WNT family member 6): ISO PMID:18765832
- Wnt3 (WNT family member 3): ISO PMID:18765832
- Wif1 (Wnt inhibitory factor 1): ISO PMID:18432252
- Sost (sclerostin): ISO PMID:23085770
- Axin2 (axin 2): ISO PMID:18432252
- Wnt2 (WNT family member 2): ISO PMID:18765832
- Axin1 (axin 1): ISO from PID; ISO PMID:18432252
- Rnf43 (ring finger protein 43): ISO PMID:23151663
- Kremen1 (kringle containing transmembrane protein 1): TAS PMID:17143291
- Wnt1 (WNT family member 1): ISO PMID:18765832; ISO PMID:20848229
- Btrc (beta-transducin repeat containing protein): ISO PMID:18432252
- Wnt7a (WNT family member 7A): ISO PMID:16164600; ISO PMID:18765832
- Wnt8a (WNT family member 8A): ISO PMID:18765832
- Tcf7 (transcription factor 7, T cell specific): TAS PMID:10528152
- Wnt9b (WNT family member 9B): ISO PMID:18765832
- Kremen2 (kringle containing transmembrane protein 2): TAS PMID:17143291
- Smarca4 (SWI/SNF related, matrix associated, actin dependent regulator of chromatin, subfamily a, member 4): ISO PMID:16793760
- Fzd10 (frizzled class receptor 10): IDA PMID:15923619
- Dkk1 (dickkopf WNT signaling pathway inhibitor 1): TAS PMID:17143291; TAS PMID:18432252
- Lrp6 (low density lipoprotein receptor-related protein 6): ISO from PID; ISO PMID:18432252
- Fzd1 (frizzled class receptor 1): IDA PMID:15923619
- Rspo1 (R-spondin 1): ISO PMID:23151663
- Dkk4 (dickkopf WNT signaling pathway inhibitor 4): TAS PMID:17143291
- Ctnnb1 (catenin beta 1): ISO from PID; ISO PMID:16478782; ISO PMID:18432252; 1 more
- Wnt5a (WNT family member 5A): ISO PMID:18765832
- Tsc2 (TSC complex subunit 2): ISO PMID:12511557
- Wnt3a (WNT family member 3A): IDA PMID:15789446; ISO from PID; ISO PMID:18765832
- Sfrp4 (secreted frizzled-related protein 4): ISO PMID:23085770
- Wls (wntless WNT ligand secretion mediator): ISO PMID:23439944
- Wnt9a (WNT family member 9A): IMP PMID:16818445; ISO PMID:18765832

Genes annotated directly: ISO from PID (12):
- Cav1 (caveolin 1, caveolae protein)
- Cul3 (cullin 3)
- Dvl2 (dishevelled segment polarity protein 2)
- Dvl3 (dishevelled segment polarity protein 3)
- Fzd5 (frizzled class receptor 5)
- Gsk3a (glycogen synthase kinase 3 alpha)
- Klhl12 (kelch-like 12)
- Nkd2 (naked cuticle 2)
- Pi4k2a (phosphatidylinositol 4-kinase type 2 alpha)
- Pip5k1b (phosphatidylinositol-4-phosphate 5-kinase, type 1 beta)
- Ppp2r5a (protein phosphatase 2, regulatory subunit B', alpha)
- Ranbp3 (RAN binding protein 3)

Further genes annotated to more specific terms (1):
- Map3k1 (mitogen-activated protein kinase kinase kinase 1)
